# exit from mitosis

Organism: Rattus norvegicus
Source: Gene Ontology annotations
Aspect: biological process
Evidence codes: IEA electronic annotation; ISO sequence orthology; ISS sequence or structural similarity

The cell cycle transition where a cell leaves M phase and enters a new G1 phase. M phase is the part of the mitotic cell cycle during which mitosis and cytokinesis take place.

Genes annotated directly (8):
- Chmp7 (charged multivesicular body protein 7): involved in, IEA; ISO
- Ube2s (ubiquitin-conjugating enzyme E2S): involved in, ISS; IEA; ISO
- Spast (spastin): involved in, ISS; ISO
- Ube2c (ubiquitin-conjugating enzyme E2C): involved in, IEA; ISO
- Eps8 (EGFR pathway substrate 8, signaling adaptor): involved in, ISS; ISO
- Clasp2 (cytoplasmic linker associated protein 2): involved in, ISS; ISO
- Ppp2r2d (protein phosphatase 2, regulatory subunit B, delta): involved in, ISS
- Ctdp1 (CTD phosphatase subunit 1): involved in, IEA; ISO

Genes annotated directly: involved in, ISO (4):
- Ube2m (ubiquitin-conjugating enzyme E2M)
- Chmp2a (charged multivesicular body protein 2A)
- Clasp1 (cytoplasmic linker associated protein 1)
- Chmp4b (charged multivesicular body protein 4B)

Genes annotated directly: acts upstream of or within, ISO (4):
Nfia Nfib Nfix Rpl24

Identifier: GO:0010458
Synonyms: exit from mitotic division; mitotic exit
Parent terms: is a mitotic cell cycle phase transition; part of mitotic nuclear division
